Organism: Homo sapiens
Source: GenCC gene-disease validity submissions

Genes (1):
- WNT7A (Wnt family member 7A): strong (autosomal recessive, Labcorp Genetics (formerly Invitae)) PMID:7885472 PMID:16826533; supportive (autosomal recessive, Orphanet) PMID:23266637 PMID:23922166; definitive (autosomal recessive, G2P) PMID:9128926 PMID:16826533; strong (autosomal recessive, PanelApp Australia) PMID:16826533 PMID:19012338

Disease: Fuhrmann syndrome
Identifier: MONDO:0009232
